Organism: Homo sapiens
Source: DisGeNET, all sources
Class: Laboratory Procedure

Score 0.1 to 0.3 (134):
- ABO (ABO, alpha 1-3-N-acetylgalactosaminyltransferase and alpha 1-3-galactosyltransferase)
- ACTN1 (actinin alpha 1)
- AP2B1 (adaptor related protein complex 2 subunit beta 1)
- ATP5F1B (ATP synthase F1 subunit beta)
- CAPZA2 (capping actin protein of muscle Z-line subunit alpha 2)
- CHRNE (cholinergic receptor nicotinic epsilon subunit)
- CLN3 (CLN3 lysosomal/endosomal transmembrane protein, battenin)
- CRKL (CRK like proto-oncogene, adaptor protein)
- CTSZ (cathepsin Z)
- CUX1 (cut like homeobox 1)
- F2R (coagulation factor II thrombin receptor)
- FCER1G (Fc epsilon receptor Ig)
- FOXO3 (forkhead box O3)
- GNAS (GNAS complex locus)
- GP1BA (glycoprotein Ib platelet subunit alpha)
- GP1BB (glycoprotein Ib platelet subunit beta)
- GRK5 (G protein-coupled receptor kinase 5)
- BRF1 (BRF1 general transcription factor IIIB subunit)
- MEF2C (myocyte enhancer factor 2C)
- NINJ2 (ninjurin 2)
- PLCG2 (phospholipase C gamma 2)
- PSMB9 (proteasome 20S subunit beta 9)
- RHCE (Rh blood group CcEe antigens)
- ATXN2 (ataxin 2)
- ST3GAL4 (ST3 beta-galactoside alpha-2,3-sialyltransferase 4)
- SKI (SKI proto-oncogene)
- STIM1 (stromal interaction molecule 1)
- SYK (spleen associated tyrosine kinase)
- TLN1 (talin 1)
- TPM1 (tropomyosin 1)
- TPM4 (tropomyosin 4)
- TUBA4A (tubulin alpha 4a)
- TXK (TXK tyrosine kinase)
- VAV1 (vav guanine nucleotide exchange factor 1)
- USP7 (ubiquitin specific peptidase 7)
- BRD3 (bromodomain containing 3)
- CUBN (cubilin)
- NRIP1 (nuclear receptor interacting protein 1)
- GFI1B (growth factor independent 1B transcriptional repressor)
- SLC25A11 (solute carrier family 25 member 11)
- TAGLN2 (transgelin 2)
- NCK2 (NCK adaptor protein 2)
- CUL4A (cullin 4A)
- DDO (D-aspartate oxidase)
- INPP4B (inositol polyphosphate-4-phosphatase type II B)
- ZPR1 (ZPR1 zinc finger)
- KALRN (kalirin RhoGEF kinase)
- SEC14L5 (SEC14 like lipid binding 5)
- RAB11FIP3 (RAB11 family interacting protein 3)
- TBC1D5 (TBC1 domain family member 5)
- ELMO1 (engulfment and cell motility 1)
- TLK1 (tousled like kinase 1)
- TRANK1 (tetratricopeptide repeat and ankyrin repeat containing 1)
- TMCC2 (transmembrane and coiled-coil domain family 2)
- ARPC2 (actin related protein 2/3 complex subunit 2)
- LHFPL2 (LHFPL tetraspan subfamily member 2)
- TESK2 (testis associated actin remodelling kinase 2)
- CD226 (CD226 molecule)
- TNFSF13B (TNF superfamily member 13b)
- SLC12A7 (solute carrier family 12 member 7)
- IQGAP2 (IQ motif containing GTPase activating protein 2)
- TSPAN9 (tetraspanin 9)
- PDIA5 (protein disulfide isomerase family A member 5)
- PACSIN2 (protein kinase C and casein kinase substrate in neurons 2)
- COPZ1 (coat protein complex I subunit zeta 1)
- ATG14 (autophagy related 14)
- SWAP70 (switching B cell complex subunit SWAP70)
- LRCH1 (leucine rich repeats and calponin homology domain containing 1)
- GSE1 (Gse1 coiled-coil protein)
- PLCB1 (phospholipase C beta 1)
- TMEM131L (transmembrane 131 like)
- ANKRD28 (ankyrin repeat domain 28)
- CAMTA1 (calmodulin binding transcription activator 1)
- JADE2 (jade family PHD finger 2)
- ZFPM2 (zinc finger protein, FOG family member 2)
- DAPK2 (death associated protein kinase 2)
- SSBP3 (single stranded DNA binding protein 3)
- TRIM58 (tripartite motif containing 58)
- RTTN (rotatin)
- RWDD3 (RWD domain containing 3)
- DNM3 (dynamin 3)
- SETD2 (SET domain containing 2, histone lysine methyltransferase)
- EHD3 (EH domain containing 3)
- PRELID3B (PRELI domain containing 3B)
- GP6 (glycoprotein VI platelet)
- SNX9 (sorting nexin 9)
- A4GALT (alpha 1,4-galactosyltransferase (P1PK blood group))
- RIN2 (Ras and Rab interactor 2)
- MOV10L1 (Mov10 like RNA helicase 1)
- RHOF (ras homolog family member F, filopodia associated)
- TENT5C (terminal nucleotidyltransferase 5C)
- ST7L (suppression of tumorigenicity 7 like)
- ZCWPW1 (zinc finger CW-type and PWWP domain containing 1)
- HEMGN (hemogen)
- CARMIL1 (capping protein regulator and myosin 1 linker 1)
- DOCK10 (dedicator of cytokinesis 10)
- FAR2 (fatty acyl-CoA reductase 2)
- RNPEPL1 (arginyl aminopeptidase like 1)
- SLC44A2 (solute carrier family 44 member 2 (CTL2 blood group))
- ZMIZ1 (zinc finger MIZ-type containing 1)
- MARK4 (microtubule affinity regulating kinase 4)
- PRDM16 (PR/SET domain 16)
- ZDHHC14 (zDHHC palmitoyltransferase 14)
- GRTP1 (growth hormone regulated TBC protein 1)
- SVEP1 (sushi, von Willebrand factor type A, EGF and pentraxin domain containing 1)
- TUBA4B (tubulin alpha 4b)
- VWA7 (von Willebrand factor A domain containing 7)
- TUBB1 (tubulin beta 1 class VI)
- DOCK8 (dedicator of cytokinesis 8)
- FAM107B (family with sequence similarity 107 member B)
- ING5 (inhibitor of growth family member 5)
- TUBA1C (tubulin alpha 1c)
- MICALL1 (MICAL like 1)
- DOCK7 (dedicator of cytokinesis 7)
- ERI1 (exoribonuclease 1)
- NUP210L (nucleoporin 210 like)
- CABLES1 (Cdk5 and Abl enzyme substrate 1)
- C1orf105 (chromosome 1 open reading frame 105)
- ZNF831 (zinc finger protein 831)
- SIRPD (signal regulatory protein delta)
- TMEM120B (transmembrane protein 120B)
- GCSAML (germinal center associated signaling and motility like)
- GNAS-AS1 (GNAS antisense RNA 1)
- WBP2NL (WBP2 N-terminal like)
- JMJD1C (jumonji domain containing 1C)
- SLFN14 (schlafen family member 14)
- PEAR1 (platelet endothelial aggregation receptor 1)
- BLOC1S3 (biogenesis of lysosomal organelles complex 1 subunit 3)
- MICA (MHC class I polypeptide-related sequence A)
- TLCD4-RWDD3 (TLCD4-RWDD3 readthrough)
- MEF2C-AS1 (MEF2C antisense RNA 1)
- ZFPM2-AS1 (ZFPM2 antisense RNA 1)
- RNU6-950P (RNA, U6 small nuclear 950, pseudogene)
- ARHGAP29-AS1 (ARHGAP29 antisense RNA 1)

Disease: Platelet Component Distribution Width Measurement
UMLS: C3828530
